Organism: Homo sapiens
Source: Human Phenotype Ontology gene annotations

Genes with this phenotype in their diseases (6):
- CANT1 (calcium activated nucleotidase 1): Desbuquois syndrome (ORPHA:1425, very frequent)
- COL2A1 (collagen type II alpha 1 chain): Familial avascular necrosis of femoral head (ORPHA:86820, very frequent)
- CSGALNACT1 (chondroitin sulfate N-acetylgalactosaminyltransferase 1): Desbuquois syndrome (ORPHA:1425, very frequent)
- LRP5 (LDL receptor related protein 5): Osteoporosis-pseudoglioma syndrome (ORPHA:2788, occasional)
- TRPV4 (transient receptor potential cation channel subfamily V member 4): Familial avascular necrosis of femoral head (ORPHA:86820, very frequent)
- XYLT1 (xylosyltransferase 1): Desbuquois syndrome (ORPHA:1425, very frequent)

Further genes annotated to more specific terms (205):
ABCC9, ACAN, ACVR1, ADAMTSL2, AFF3, AIFM1, ARCN1, ARID1B, ARSL, ATP6V0A2, ATP7A, ATRX, B3GALT6, B4GALT7, BCR, BGN, BMPR1B, BNIP1, BRF1, CBFB, CCDC47, CCN2, CCN6, CDC6, CFAP410,
CHD4, CHST3, COG1, COG4, COG8, COL10A1, COL11A1, COL11A2, COL1A1, COL1A2, COL27A1, COL9A1, COL9A2, COL9A3, COMP, CREBBP, CRKL, CRTAP, CSPP1, CTC1, DDRGK1, DLK1, DMP1, DNAJC21, DUOX2,
DUOXA2, DVL1, DVL3, DYM, EED, EFL1, EIF2AK3, ENPP1, EP300, ERCC6, EXOC6B, EXT1, EXT2, EXTL3, EZH2, FAM177A1, FBXO22, FEM1B, FGFR3, FKBP10, FLNA, FLNB, FN1, FUCA1, FZD2,
GALNS, GJB2, GJB6, GLB1, GLI3, GNPNAT1, GNPTAB, GNPTG, GTF2E2, HESX1, HNRNPH1, HNRNPK, HNRNPR, HS2ST1, HSPA9, HSPG2, IDUA, IFIH1, IFNGR1, IFT140, IFT54, IHH, IYD, JPH1, KCNJ8,
KDELR2, KIAA0586, KIF22, LBR, LHX3, LHX4, LMNA, LMX1B, LOXL3, MAN2B1, MAPK1, MATN3, MBTPS1, MEG3, MEGF8, MGAT2, MIR140, MMP13, MMP9, MTX2, NANS, NDC1, NEK9, NFIX, NGLY1,
NKX3-2, NRCAM, ORC1, ORC6, OTUD5, PCNT, PCYT1A, PDE4D, PEX5, PHLDB1, PIK3C2A, PLOD3, POC1A, POP1, POU1F1, PRG4, PRKAR1A, PROP1, PTH1R, RAB23, RAB33B, RAB3GAP2, RAD21, RBM8A, RBSN,
RET, RFC4, RINT1, RMRP, RNU4ATAC, RPL13, RPS6KA3, RSPRY1, RTL1, RUNX2, SBDS, SERPINF1, SHOX, SIL1, SKIC3, SLC10A7, SLC12A2, SLC13A1, SLC26A2, SLC2A10, SLC35A2, SLC35B2, SLC39A13, SLC4A10, SLC5A5,
SMARCAL1, SRCAP, SRP54, STXBP1, TBX4, TCIRG1, TG, TGFB1, TGFB3, TINF2, TMEM53, TMEM67, TOMM7, TONSL, TPO, TRAPPC2, TREX1, TRIP11, TRPS1, TSHB, TSHR, TTI1, UBE3C, UFC1, UFSP2,
UNC45A, WDR83OS, WNK3, WNT5A, ZMPSTE24

Phenotype: Abnormal femoral neck/head morphology
Identifier: HP:0003366
Synonyms: Abnormal neck or head of thigh bone; Abnormality of the femoral neck or head region
Parent terms: is a Abnormal femur morphology
Child terms with annotated genes: Hyperplasia of the femoral trochanters (2); Abnormal femoral neck morphology (168); Abnormal femoral head morphology (92); Proximal femoral metaphyseal irregularity (8); Hypoplasia of the lesser trochanter (1); Abnormal ossification involving the femoral head and neck (27); Aplasia/Hypoplasia involving the femoral head and neck (52); Prominent lesser trochanter (1)
